Disease: Colitis, Lymphocytic
Species: Homo sapiens
Database: DisGeNET, all sources
UMLS: C0400822
Class: Disease or Syndrome

Score below 0.1, mostly text-mined (25):
- CHGA (chromogranin A)
- CLDN4 (claudin 4)
- CCN2 (cellular communication network factor 2)
- TOR1A (torsin family 1 member A)
- IFNG (interferon gamma)
- IL1B (interleukin 1 beta)
- IL6 (interleukin 6)
- IL15 (interleukin 15)
- IRAK2 (interleukin 1 receptor associated kinase 2)
- MMP9 (matrix metallopeptidase 9)
- MAP2K1 (mitogen-activated protein kinase kinase 1)
- PTEN (phosphatase and tensin homolog)
- SCNN1G (sodium channel epithelial 1 subunit gamma)
- CLDN5 (claudin 5)
- TNF (tumor necrosis factor)
- TPH1 (tryptophan hydroxylase 1)
- MAGI1 (membrane associated guanylate kinase, WW and PDZ domain containing 1)
- IRAK3 (interleukin 1 receptor associated kinase 3)
- IL37 (interleukin 37)
- IL22 (interleukin 22)
- IL23A (interleukin 23 subunit alpha)
- QRSL1 (glutaminyl-tRNA amidotransferase subunit QRSL1)
- IL21 (interleukin 21)
- MIR146A (microRNA 146a)
- MIR21 (microRNA 21)
